# regulation of cholangiocyte proliferation

Organism: Canis lupus familiaris
Source: Gene Ontology annotations
Aspect: biological process
Evidence codes: IEA electronic annotation; ISS sequence or structural similarity

Any process that modulates the frequency, rate or extent of cholangiocyte proliferation.

Genes annotated directly (1):
- PKHD1 (PKHD1 ciliary IPT domain containing fibrocystin/polyductin): involved in, IEA; ISS

Identifier: GO:1904054
Synonyms: regulation of hepatoblast proliferation
Parent terms: is a regulation of epithelial cell proliferation
Regulates: regulates cholangiocyte proliferation
